Organism: Rattus norvegicus
Source: Rat Genome Database disease ontology annotations
Evidence codes: ISO sequence orthology

Genes annotated directly (4):
- Des (desmin): ISO from ClinVar PMID:14724127
- Frem1 (Fras1 related extracellular matrix 1): ISO from ClinVar PMID:25736269
- Met (MET proto-oncogene, receptor tyrosine kinase): ISO from ClinVar PMID:14559814
- Pax3 (paired box 3): ISO from ClinVar PMID:24033266

Disease: Diaphragmatic Hernia 1
Identifier: DOID:9005496
Parent terms: is a congenital diaphragmatic hernia
